molybdopterin-synthase adenylyltransferase activity
Homo sapiens, Gene Ontology annotations

Catalysis of the reaction: ATP [molybdopterin-synthase sulfur-carrier protein]-Gly-Gly = diphosphate [molybdopterin-synthase sulfur-carrier protein]-Gly-Gly-AMP.

Identifier: GO:0061605
Parent terms: is a adenylyltransferase activity
Aspect: molecular function
Evidence codes: EXP inferred from experiment; IDA direct assay; IEA electronic annotation; ISO sequence orthology

Genes annotated directly (1):
- MOCS3 (molybdenum cofactor synthesis 3): enables, EXP PMID:18650437; IDA PMID:22453920; IEA; ISO PMID:18491921
